Organism: Homo sapiens
Source: Enrichr library DisGeNET
Set type: genes associated with a disease
Resource: https://www.disgenet.org

Genes (739):
A2M, AANAT, AARS2, ABCA1, ABCA13, ABCB1, ABCB6, ABCC9, ACE, ACF, ACSL4, ADAM10, ADAMTS13, ADAMTS2, ADCY1, ADCY5, ADCY7, ADCY8, ADCYAP1, ADCYAP1R1, ADH1B, ADIPOQ, ADORA2A, ADRA2A, ADRA2C,
ADRB1, ADRB2, AGO1, AGT, AGTR1, AHI1, AHSA1, AIMP2, AIP, AKT1, ALB, ALDH2, ALDH3A1, ALDH7A1, ALG8, ALK, ALOX5AP, ALPK1, ALPL, AMACR, ANG, ANK1, ANKK1, ANOS1, AP2B1,
APELA, APOA4, APOE, APP, APRT, AQP4, AR, ARHGEF10, ARL4C, ARMC5, ARRB1, ARRB2, ARTN, ASMT, ASPNAT, ATF2, ATF3, ATF4, ATF7IP, ATM, ATN1, ATP1A3, ATP2A2, ATP5F1A, ATP7B,
ATXN10, ATXN2, ATXN3, ATXN7, AVP, AVPR1B, BAG1, BAZ1B, BCL2, BCS1L, BDNF, BDNF-AS, BECN1, BHLHE22, BICC1, BMAL1, BMP1, BPI, BRCA1, C19orf12, C1QL1, C9orf72, CACNA1C, CACNA1G, CAD,
CADM1, CALM1, CALM2, CALM3, CAMK2A, CAMKMT, CARTPT, CASP1, CASR, CAT, CBLIF, CBS, CCNF, CD1A, CD36, CDCA8, CDH13, CDH23, CDKN2A, CEBPZ, CECR, CFAP410, CFH, CHAT, CHCHD10,
CHD7, CHL1, CHMP2B, CHRM2, CHRNA2, CHRNA4, CHRNA6, CHRNB2, CHRNB3, CHRNB4, CISD2, CISH, CIT, CLIP2, CLN6, CLOCK, CLU, CMKLR1, CNP, CNR1, CNR2, CNTF, COASY, COMT, COPD,
COX4I1, CP, CPLX1, CPLX2, CPOX, CREB1, CRH, CRHBP, CRHR1, CRHR2, CRK, CRP, CRTC1, CRY1, CRY2, CSF1R, CSF2, CSF3, CSMD2, CTSF, CX3CR1, CXCL8, CYP27A1, CYP2B6, CYP2C19,
CYP2C9, CYP2D6, CYP2E1, DAO, DAOA, DAOA-AS1, DBH, DCANP1, DCP1B, DCTN1, DEAF1, DEPDC7, DGCR8, DGKB, DHH, DICER1, DISC1, DIXDC1, DKK4, DLG4, DNASE1, DNMT1, DPP4, DPYSL2, DRD1,
DRD2, DRD3, DRD4, DRD5, DST, DTNBP1, DUSP1, DUSP4, DUSP6, ECT, EDN1, EEF1B2P2, EGFR, EGR3, EIF3K, ELK3, ELN, ENDOU, EPCAM, EPHA4, EPHB1, EPHB2, ERBB4, ESR1, ESR2,
ETFA, ETS2, EXOSC6, EYA1, F2RL3, FAAH, FABP7, FAN1, FAS, FASLG, FAT1, FEV, FGF13, FGF17, FGF2, FGF20, FGF8, FGF9, FGFR1, FGFR2, FIG4, FKBP4, FKBP5, FLNA, FMO3,
FMR1, FOLH1, FOSB, FTH1, FTL, FTO, FUS, FXR1, FZD1, FZD5, FZD6, GABPA, GABRA3, GABRA6, GABRB3, GAD1, GAL, GALR2, GALR3, GAP43, GATA3, GBA1, GCH1, GDE1, GDNF,
GEMIN4, GFAP, GH1, GHRL, GJA1, GLE1, GLO1, GLUL, GNA11, GNAQ, GNAS, GNB1, GNB3, GNRH1, GNRHR, GPM6A, GPR101, GPR26, GPX1, GRAP2, GRIA1, GRIA3, GRID1, GRIK3, GRIK4,
GRIN1, GRIN2A, GRIN2B, GRIN2D, GRK2, GRM1, GRM3, GRM5, GRM7, GRN, GRPR, GSK3A, GSK3B, GSTM1, GSTT1, GTF2I, GTF2IRD1, GTS, GYPA, GYPB, GYPE, HARS1, HBB, HCN1, HCRT,
HCRTR1, HDAC2, HDAC5, HDAC6, HDAC9, HGS, HMBS, HNRNPA1, HOMER1, HP, HPSE, HS6ST1, HSD11B1, HSP90AA1, HSP90AB1, HSP90B2P, HSPB3, HTR1A, HTR1B, HTR1D, HTR2A, HTR2C, HTR3A, HTR3B, HTR4,
HTR6, HTR7, HTT, IDO1, IDUA, IFNA1, IFNA13, IFNA2, IFNAR1, IFNG, IGF1, IL10, IL13, IL17A, IL18, IL1A, IL1B, IL4, IL6, IL6R, IMPA2, INS, INSRR, ITGB3, JPH3,
KCNA3, KCNJ2, KCNJ6, KCNK2, KCNT1, KCTD17, KDR, KIDINS220, KISS1, KISS1R, KIT, KLF11, KLK8, KRAS, KRIT1, KRT20, KRT7, LAMC2, LEP, LGI1, LIF, LIMK1, LINC02210-CRHR1, LMNB1, LMO3,
LTA4H, LTBP3, M6PR, MAGED1, MAK16, MAOA, MAOB, MAP1LC3B, MAP2K5, MAP2K7, MAPK1, MAPK14, MAPK3, MAPK8, MAPT, MARCKS, MARS1, MATR3, MC1R, MC4R, MCHR1, MCIDAS, MCL1, MCPH1, MECP2,
MED12, MET, MIF, MIR1202, MIR132, MIR137, MIR182, MIR1908, MIR330, MIR4646, MLH1, MLH3, MMAB, MMP12, MPO, MS4A1, MSH2, MSH6, MT-CO1, MT-CO2, MT-CO3, MT-ND1, MT-ND4, MT-ND5, MT-ND6,
MT-TF, MT-TH, MT-TL1, MT-TQ, MT-TS1, MT-TS2, MT-TW, MT3, MTHFD1, MTHFD1L, MTHFR, MTR, MTRR, MUC1, MUTYH, NANS, NCAM1, NDRG2, NEFH, NEFM, NEIL1, NEK1, NELL1, NGF, NGFR,
NLGN4Y, NMS, NOS1, NOS1AP, NOS2, NOS3, NOTCH3, NPAS2, NPS, NPSR1, NPY, NPY1R, NR1D1, NR3C1, NR3C2, NR4A2, NR5A1, NRG1, NRN1, NRP1, NRTN, NRXN1, NSMF, NTF3, NTRK1,
NTRK2, NTRK3, NTS, NXPH1, OAS2, OCRL, OGG1, OPN5, OPRK1, OPRM1, OPTN, OR2AG1, OR7D4, ORM1, OXT, OXTR, P2RX7, PAEP, PAH, PANK2, PAWR, PCLO, PCNT, PDE11A, PDE1B,
PDE4A, PDE4B, PDE4D, PDGFB, PDGFRB, PDYN, PENK, PER1, PER2, PER3, PEX5L, PFN1, PGC, PGR-AS1, PIGR, PIK3CA, PINK1, PITX3, PLA2G10, PLA2G1B, PLA2G2A, PLA2G6, PLB1, PLG, PMCH,
PMS1, PMS2, PNN, PNO1, PNOC, PNPLA2, POLDIP2, POLG, POMC, PON1, PON2, PON3, PPARGC1A, PPIG, PPP1R1B, PPP2R2B, PPP3CC, PPT1, PREP, PRKACA, PRKAR1A, PRKCB, PRKCG, PRKCI, PRL,
PRNP, PROK2, PROKR2, PRPH, PRSS50, PSEN1, PSMD9, PTBP1, PTGS1, PTGS2, PTPN22, PVALB, PWAR4, PYY, RABGEF1, RAC1, RAI1, RAP1A, RAPGEF3, RAPGEF4, RARA, RBMS3, RELN, REM1, REN,
RFC2, RGN, RGS1, RNF123, RNF19A, RORA, RRM2B, S100A10, S100B, SAT1, SCLY, SELP, SERPINA6, SERPINB2, SERPINE1, SERPINF1, SERPING1, SFRP1, SGCE, SGCG, SHBG, SIRPA, SIRT1, SIRT2, SLC12A2,
SLC12A7, SLC18A1, SLC18A2, SLC1A1, SLC1A2, SLC20A2, SLC29A3, SLC2A1, SLC33A1, SLC35G1, SLC4A10, SLC5A7, SLC6A1, SLC6A15, SLC6A2, SLC6A3, SLC6A4, SLCO1C1, SMPD1, SNAP25, SNCA, SNCAIP, SNORD116@, SOD1, SOD2,
SORT1, SOSTDC1, SOX2, SPAST, SPDEF, SPRY4, SQSTM1, SRD5A1, SRPX, SRRM2, SRSF5, SSPOP, STAR, STAT3, STIP1, STK32C, STMN1, SUCLA2, SYN1, SYNE1, SYP, TAAR6, TAC1, TAC3, TACR1,
TACR3, TAF15, TAL1, TARDBP, TAT, TBK1, TBL2, TBP, TBX19, TCF4, TEMPS, TERF2IP, TFAP2B, TFF3, TGFB1, TGFBR2, TGFBR3, TH, TIMELESS, TLE1, TLR3, TLR4, TLX1NB, TMEM106B, TNF,
TNFRSF1A, TNFRSF1B, TNNI3, TNXB, TOMM40, TOR1A, TP53, TPH1, TPH2, TREM2, TRH, TSPAN31, TSPO, TTC19, TTR, TWNK, UBQLN2, UCA1, UCN, UNC13A, USH1G, USP8, VAPB, VCP, VDR,
VEGFA, VGF, VIPR2, VLDLR, WASF1, WDR11, WDR26, WFS1, WWC1, XBP1, XK, XPR1, YWHAZ, ZNF80

Gene set: Depressive disorder
